GO term: protein repair
Species: Candidozyma auris
Database: Gene Ontology annotations
Description: The process of restoring a protein to its original state after damage by such things as oxidation or spontaneous decomposition of residues.
Identifier: GO:0030091
Parent terms: is a protein metabolic process
Aspect: biological process
Evidence codes: IEA electronic annotation

Genes annotated directly (1):
- B9J08_002972: acts upstream of or within, IEA
